Organism: Homo sapiens
Source: Rat Genome Database disease ontology annotations
Evidence codes: IAGP association of genotype and phenotype

Genes annotated directly (1):
- SPTAN1 (spectrin alpha, non-erythrocytic 1): IAGP from OMIM; IAGP from ClinVar PMID:25741868

Disease: hereditary spastic paraplegia 91
A hereditary spastic paraplegia that has material basis in heterozygous mutation in the SPTAN1 gene on chromosome 9q34.
Identifier: DOID:0070643
Synonyms: autosomal dominant spastic paraplegia 91; autosomal dominant spastic paraplegia 91 with or without cerebellar ataxia; SPG91
Parent terms: is a autosomal dominant disease; is a hereditary spastic paraplegia
